Relations of Homo sapiens GSS in curated interaction databases, through Pathway Commons

GSS interacts with ABHD14A (BioGRID) [PMID 22863883]; APBB1 (BioGRID) [PMID 26276215]; ASNS (BioGRID) [PMID 22863883]; ASS1 (BioGRID) [PMID 22863883]; BAP1 (BioGRID) [PMID 35446349]; CDK9 (BioGRID) [PMID 22939629]; CUL4A (BioGRID) [PMID 32235678]; DCPS (BioGRID) [PMID 22863883]; E2F1 (IntAct) [PMID 34591642]; ECHS1 (BioGRID) [PMID 22863883]; GAPDH (IntAct) [PMID 18309294]; GBE1 (BioGRID) [PMID 26344197]; GINS3 (BioGRID) [PMID 22863883]; GSTZ1 (HPRD) [PMID 15173170]; HMGB3 (BioGRID) [PMID 22863883]; HNF4A (BIND) [PMID 14988562]; HSPA8 (BioGRID) [PMID 32687490]; IGF1R (IntAct) [PMID 34591642]; IRF3 (IntAct) [PMID 18309294]; LRP1 (IntAct) [PMID 20472562]; MSN (BioGRID) [PMID 22863883]; MVK (BioGRID) [PMID 22863883]; NEURL1 (BioGRID) [PMID 26276215]; OGT (BioGRID) [PMID 32994395]; OLA1 (BioGRID) [PMID 22863883].
GSS interacts with ONECUT1 (BIND) [PMID 14988562]; PAFAH1B2 (BioGRID) [PMID 22863883]; PDIA4 (BioGRID) [PMID 22863883]; PPP5C (BioGRID) [PMID 22863883]; PSPH (BioGRID) [PMID 35831314]; RAP1GDS1 (BioGRID) [PMID 22863883]; RRAGB (BioGRID) [PMID 22863883]; SMAD4 (BioGRID) [PMID 31932471]; TAF1 (BIND) [PMID 12808131]; TBCB (BioGRID) [PMID 22863883]; TERF1 (IntAct/BioGRID) [PMID 21044950]; TRIM67 (BioGRID) [PMID 36215168]; USP14 (BioGRID) [PMID 22863883]; VCL (BioGRID) [PMID 22863883]; YWHAB (BioGRID) [PMID 22863883]; YWHAE (BioGRID) [PMID 22863883]; YWHAG (BioGRID) [PMID 22863883]; YWHAH (BioGRID) [PMID 22863883]; ZFAND6 (BioGRID) [PMID 26344197].